methylmalonyl pathway
Mus musculus, MouseCyc, ConsensusPathDB

Genes (4):
Pcca, Mcee, Pccb, Mmut
